# isolated microphthalmia 2

Organism: Homo sapiens
Source: GenCC gene-disease validity submissions

Genes (1):
- VSX2 (visual system homeobox 2): definitive (autosomal recessive, G2P); strong (autosomal recessive, PanelApp Australia) PMID:15257456 PMID:17661825

Identifier: MONDO:0012409
